Organism: Homo sapiens
Source: Harmonizome dataset Pathway Commons Protein-Protein Interactions
Set type: interacting protein
Association: protein-protein associations from low-throughput or high-throughput protein-protein interaction data
Measurement: association by data aggregation

Genes (1):
MPDZ

Set: OR3A1
olfactory receptor, family 3, subfamily A, member 1. Olfactory receptors interact with odorant molecules in the nose, to initiate a neuronal response that triggers the perception of a smell. The olfactory receptor proteins are members of a large family of G-protein-coupled receptors (GPCR) arising from single coding-exon genes. Olfactory receptors share a 7-transmembrane domain structure with many neurotransmitter and hormone receptors and are responsible for the recognition and G protein-mediated transduction of odorant signals. The olfactory receptor gene family is the largest in the genome. The nomenclature assigned to the olfactory receptor genes and proteins for this organism is independent of other organisms. [provided by RefSeq, Jul 2008] (NCBI Entrez Gene Database, 4994)
Link: http://www.ncbi.nlm.nih.gov/gene/4994
